Organism: Homo sapiens
Source: Harmonizome dataset GeneRIF Biological Term Annotations
Set type: biological term
Association: gene-biological term associations from literature-supported statements describing functions of genes
Measurement: association by literature curation

Genes (23):
- BAX (BCL2 associated X, apoptosis regulator)
- BCL2 (BCL2 apoptosis regulator)
- CCND1 (cyclin D1)
- CDKN1A (cyclin dependent kinase inhibitor 1A)
- CDKN2A (cyclin dependent kinase inhibitor 2A)
- EGFR (epidermal growth factor receptor)
- ELAVL1 (ELAV like RNA binding protein 1)
- HSPA4 (heat shock protein family A (Hsp70) member 4)
- KRT5 (keratin 5)
- MCM2 (minichromosome maintenance complex component 2)
- MDM2 (MDM2 proto-oncogene)
- MIR125A (microRNA 125a)
- MIR203A (microRNA 203a)
- MIR21 (microRNA 21)
- MIR31 (microRNA 31)
- MMP2 (matrix metallopeptidase 2)
- MMP9 (matrix metallopeptidase 9)
- NOS2 (nitric oxide synthase 2)
- PTEN (phosphatase and tensin homolog)
- RB1 (RB transcriptional corepressor 1)
- TGFA (transforming growth factor alpha)
- TP53 (tumor protein p53)
- TP63 (tumor protein p63)

Gene set: verrucous
